Organism: Mus musculus
Source: Gene Ontology annotations
Aspect: biological process
Evidence codes: IBA biological aspect of ancestor; IDA direct assay; IEA electronic annotation; ISO sequence orthology; TAS traceable author statement

Genes annotated directly (5):
- Ciita (class II transactivator): involved in, IBA; ISO
- Hsph1 (heat shock 105kDa/110kDa protein 1): involved in, TAS PMID:12952910
- Il33 (interleukin 33): acts upstream of or within, IDA (occurs in bone marrow macrophage) PMID:26936882
- Nlrc5 (NLR family, CARD domain containing 5): involved in, IEA; ISO
- Nlrp12 (NLR family, pyrin domain containing 12): acts upstream of or within, ISO | involved in, IBA

GO term: positive regulation of MHC class I biosynthetic process
Any process that activates or increases the frequency, rate or extent of the chemical reactions and pathways resulting in the formation of MHC class I.
Identifier: GO:0045345
Synonyms: positive regulation of major histocompatibility complex class I biosynthesis; positive regulation of major histocompatibility complex class I biosynthetic process; positive regulation of MHC class I anabolism; positive regulation of MHC class I biosynthesis; positive regulation of MHC class I formation; positive regulation of MHC class I synthesis
Parent terms: is a positive regulation of macromolecule biosynthetic process; is a regulation of MHC class I biosynthetic process
Regulates: positively regulates MHC class I biosynthetic process
